Organism: Macaca mulatta
Source: Gene Ontology annotations
Aspect: molecular function
Evidence codes: IBA biological aspect of ancestor; IEA electronic annotation

Genes annotated directly (2):
- TFAM (transcription factor A, mitochondrial): enables, IEA
- POLRMT (RNA polymerase mitochondrial): enables, IBA

GO term: mitochondrial promoter sequence-specific DNA binding
Binding to a DNA region that controls the transcription of the mitochondrial DNA.
Identifier: GO:0001018
Parent terms: is a transcription cis-regulatory region binding
